# artery disease

Organism: Danio rerio
Source: Alliance of Genome Resources disease annotations
Further genes annotated only to more specific terms: 1620
Evidence codes: IEA electronic annotation

A vascular disease that is located in an artery.

Associated genes (53):
- ptgis (prostaglandin I2 (prostacyclin) synthase): implicated via orthology, IEA based on PTGIS (Hsa)
- itln4 (intelectin 4): marker via orthology, IEA based on ITLN1 (Hsa)
- s100b (S100 calcium binding protein, beta (neural)): marker via orthology, IEA based on S100b (Rno)
- sult1st1 (sulfotransferase family 1, cytosolic sulfotransferase 1): marker via orthology, IEA based on Sult1a1 (Rno)
- rbp4 (retinol binding protein 4, plasma): marker via orthology, IEA based on RBP4 (Hsa)
- gstm.2 (glutathione S-transferase mu tandem duplicate 2): marker via orthology, IEA based on Gstm1 (Rno)
- sult1st4 (sulfotransferase family 1, cytosolic sulfotransferase 4): marker via orthology, IEA based on Sult1a1 (Rno)
- ptger4a (prostaglandin E receptor 4 (subtype EP4) a): implicated via orthology, IEA based on Ptger4 (Rno)
- pora (P450 (cytochrome) oxidoreductase a): marker via orthology, IEA based on Por (Rno)
- zgc:113828 (zgc:113828): marker via orthology, IEA based on SERPINA5 (Hsa)
- ptafr (platelet-activating factor receptor): implicated via orthology, IEA based on Ptafr (Rno)
- si:dkey-63b1.1 (si:dkey-63b1.1): implicated via orthology, IEA based on BDKRB2 (Hsa)
- cnr1 (cannabinoid receptor 1): implicated via orthology, IEA based on Cnr1 (Rno)
- nos1 (nitric oxide synthase 1 (neuronal)): marker via orthology, IEA based on Nos1 (Rno)
- gdf10b (growth differentiation factor 10b): marker via orthology, IEA based on GDF10 (Hsa)
- cfd (complement factor D (adipsin)): marker via orthology, IEA based on CFD (Hsa)
- plcd1a (phospholipase C, delta 1a): implicated via orthology, IEA based on Plcd1 (Rno)
- adkb (adenosine kinase b): implicated via orthology, IEA based on Adk (Rno)
- mmp28 (matrix metallopeptidase 28): marker via orthology, IEA based on MMP28 (Hsa)
- si:ch211-194p6.12 (si:ch211-194p6.12): marker via orthology, IEA based on ITLN1 (Hsa)
- txnb (thioredoxin b): marker via orthology, IEA based on TXN (Hsa)
- gstm.1 (glutathione S-transferase mu, tandem duplicate 1): marker via orthology, IEA based on Gstm1 (Rno)
- f11r.1 (F11 receptor, tandem duplicate 1): marker via orthology, IEA based on F11r (Rno)
- itln3 (intelectin 3): marker via orthology, IEA based on ITLN1 (Hsa)
- cat (catalase): marker via orthology, IEA based on Cat (Rno)
- pln1 (phospholamban 1): marker via orthology, IEA based on Pln (Rno)
- tacr3l (tachykinin receptor 3-like): implicated via orthology, IEA based on Tacr3 (Rno)
- gpc3 (glypican 3): marker via orthology, IEA based on GPC3 (Hsa)
- f11r.2 (F11 receptor, tandem duplicate 2): marker via orthology, IEA based on F11r (Rno)
- phactr1 (phosphatase and actin regulator 1): implicated via orthology, IEA based on PHACTR1 (Hsa)
- itgb3a (integrin subunit beta 3a): implicated via orthology, IEA based on Itgb3 (Rno)
- tac1 (tachykinin precursor 1): implicated via orthology, IEA based on Tac1 (Rno)
- gdf10a (growth differentiation factor 10a): marker via orthology, IEA based on GDF10 (Hsa)
- plcd1b (phospholipase C, delta 1b): implicated via orthology, IEA based on Plcd1 (Rno)
- txna (thioredoxin a): marker via orthology, IEA based on TXN (Hsa)
- zgc:64002 (zgc:64002): marker via orthology, IEA based on NNMT (Hsa)
- adka (adenosine kinase a): implicated via orthology, IEA based on Adk (Rno)
- lum (lumican): marker via orthology, IEA based on LUM (Hsa)
- itgb3b (integrin subunit beta 3b): implicated via orthology, IEA based on Itgb3 (Rno)
- fdxr (ferredoxin reductase): marker via orthology, IEA based on FDXR (Hsa)
- mthfr (methylenetetrahydrofolate reductase (NAD(P)H)): implicated via orthology, IEA based on MTHFR (Hsa)
- sult1st9 (sulfotransferase family 1, cytosolic sulfotransferase 9): marker via orthology, IEA based on Sult1a1 (Rno)
- sult1st2 (sulfotransferase family 1, cytosolic sulfotransferase 2): marker via orthology, IEA based on Sult1a1 (Rno)
- tacr1a (tachykinin receptor 1a): implicated via orthology, IEA based on Tacr1 (Rno)
- tacr1b (tachykinin receptor 1b): implicated via orthology, IEA based on Tacr1 (Rno)
- itln2 (intelectin 2): marker via orthology, IEA based on ITLN1 (Hsa)
- itln1 (intelectin 1): marker via orthology, IEA based on ITLN1 (Hsa)
- zgc:153219 (zgc:153219): marker via orthology, IEA based on ITLN1 (Hsa)
- bdkrb2 (bradykinin receptor B2): implicated via orthology, IEA based on BDKRB2 (Hsa)
- serpina7 (serpin peptidase inhibitor, clade A (alpha-1 antiproteinase, antitrypsin), member 7): marker via orthology, IEA based on SERPINA5 (Hsa)
- sult1st3 (sulfotransferase family 1, cytosolic sulfotransferase 3): marker via orthology, IEA based on Sult1a1 (Rno)
- tacr3a (tachykinin receptor 3a): implicated via orthology, IEA based on Tacr3 (Rno)
- adra1ab (adrenoceptor alpha 1Ab): implicated via orthology, IEA based on Adra1a (Rno)

Identifier: DOID:0050828
Synonyms: arterial disease; arterial disorder
Parent terms: is a vascular disease
Child terms with annotated genes: arterial calcification of infancy (4); peripheral artery disease (16); retinal arterial tortuosity (1); hypertension (892); Sneddon syndrome (2); arteriosclerosis (785); renal artery disease (4); coronary artery disease (655); carotid artery disease (155); cerebral arterial disease (227); aortic disease (430); pulmonary artery disease (23); Hypotension (4); Arterial Occlusive Diseases (810)
